FYPO:0010015
Schizosaccharomyces pombe, PomBase single-locus phenotype annotations

Identifier: FYPO:0010015

Genes whose perturbation gives this phenotype (1):
- pat1 (serine/threonine protein kinase Ran1/Pat1): pat1-NLS (fusion_or_chimera, Not assayed or wild type, microscopy) PMID:41298081
